MTF1 (metal regulatory transcription factor 1)
Homo sapiens, ChEA3, ARCHS4 co-expression library

Content: the 300 genes whose expression follows the factor's most closely across public RNA-seq samples

Co-expressed genes (300):
AQP9, PILRA, SLC2A6, IL1B, IL1RN, CLEC4E, CXCL8, SLAMF7, SOD2, AMPD3, CHCHD2P5, SERPINB2, PLAUR, ADORA2A, ACOD1, CCRL2, TNIP3, GPR84, TRAF1, RNF19B, LILRB2, CCR5, KMO, CXCL3, BCL2A1,
TNFAIP6, HCK, EMILIN2, PLEK, IRAK2, CD274, IL6, LYN, SIGLEC9, LILRB1, TLR2, MSC, DRAM1, SLC43A2, CD68, ADGRE2, CCR1, NINJ1, CD300E, NCF2, TNFRSF1B, RETREG3, PLEKHO2, LILRA3, TNIP1,
SQOR, PSTPIP2, PTGS2, SERPINB8, B4GALT5, PTAFR, EHD1, FCAR, TFEC, TLR4, TNF, CLEC5A, CLEC4D, TLR8, NUMB, IL36G, CYBB, IL1A, NAMPT, CTSS, C5AR1, NFKB2, OSCAR, SLC7A7, SLC15A3,
TNFAIP8, SOCS3, KYNU, LIPN, CLEC12A, IL6R, PIK3R5, DDX60L, ICAM1, IGSF6, RSAD2, PFKFB3, BACH1, STX11, SIRPA, APOBEC3A, ACSL1, FGR, SGPP2, MX2, SRC, SNX10, ATP13A3, LILRB4, TOM1,
ETV3, MFSD2A, SLC43A3, SLC39A8, ZC3H12A, ATP6V1B2, IRAK3, LILRB3, IL10RA, SIGLEC14, IFI30, TNFAIP2, ADGRE1, GCH1, RNF144B, HCAR2, TRIM25, LHFPL2, N4BP1, CFP, PTPRJ, LILRA6, ADA, CD48, SLC7A11,
PLA2G7, ELF4, HLX, MXD1, GPR132, CCL3L3, LCP2, CTSL, NSMAF, PIK3AP1, LAPTM5, FMNL1, TYROBP, SLC31A2, HCAR3, P2RX4, CCL3L1, ITGAX, HK3, ISG20, NIBAN1, ITGB2, SPI1, ADA2, FCN1,
PRELID2P1, GRAMD1A, MPEG1, DENND5A, NAMPTP1, GBP1, CTSZ, FLVCR2, PRKCD, TREM1, GK, CEBPB, PSEN1, CASP1, UPP1, ZNFX1, LITAF, BID, ANXA5, FPR2, SRGN, RP2, SIGLEC1, NLRC4, FCER1G,
SLC6A6, IL17RA, CCL7, NRIP3, PPP1R18, IFNGR2, TICAM1, CD80, LCP1, MAFB, CD53, LACTB, TREML4, PSAP, IFIH1, MCOLN2, SBNO2, NCF1C, NOD2, SUSD6, IDO1, BCL3, PPIF, CMPK2, ARL8B,
SIGLEC5, MAN2B1, TMEM106A, FOSL2, SAMSN1, OAS2, ARAP1, PIM3, RNF13, IL27, CLEC7A, LRRC25, GMIP, SLAMF8, TYMP, MYO9B, NIPAL4, SMCR8, CD300C, EPSTI1, LGALS9, IER3, GRN, SEMA4A, MMP9,
CFLAR, PID1, CD40, DMXL2, MYO1G, RAPGEF1, TRGV6, CCL3, IFIT3, GLIPR1, PLEKHB2, PARP12, NCF1, PTPRE, VASP, LILRA1, ITGAM, SIRPB1, DHX58, NFKBIE, USP12, AP5B1, CYTH4, IFI35, CYP1B1,
MAFG, CYB561A3, FKBP15, IRF7, NCF1B, VAV1, FPR3, TALDO1, MGAT1, IGHMBP2, MYO1F, IRF5, ARRB2, OSM, EREG, TLR1, NPL, STK10, MS4A7, TAP1, IL7, LACC1, CSGALNACT2, IFI44, MCL1,
LILRA5, RIT1, NBN, IL15RA, CMTM6, PLSCR1, CXCL2, CLEC6A, PCNPP3, RHOG, CASP5, CD44, SIRPB2, OAS1, MTND4P11, RILPL2, ST3GAL1, CR1, PELI1, IL4I1, NFKB1, CD14, DTX2, ELL, NLRP3
